Transcription factor: GATAD2A (GATA zinc finger domain containing 2A)
Species: Homo sapiens
Database: ChEA3, ARCHS4 co-expression library
Content: the 300 genes whose expression follows the factor's most closely across public RNA-seq samples

Co-expressed genes (300):
NACC1, U2AF2, PRRC2A, HNRNPUL1, LMNB2, HCFC1, TRIM28, HNRNPL, UPF1, RCC2, EIF4G1, PPP6R1, DAZAP1, INCENP, RAVER1, EEF2, CARM1, ERF, PRKCSH, ZNF598, ILF3, BAG6, VARS1, LMNB1, CSNK1G2,
PBX2, STRN4, INTS1, HDGF, SF1, MTA2, PRR12, YBX1, DCAF15, HIRA, FBXL19, GCN1, HNRNPAB, PRPF19, CHERP, TRAF7, SZRD1, POM121, UBTF, PKN1, SF3A1, PCNX3, ATAD3A, MAZ, LARP1,
CLUH, TCF3, SSRP1, KDM5C, SCRIB, RAB35, KLF16, SUPT6H, NELFB, SEPTIN9, LRRC59, ACIN1, SF3A2, DNM2, ARHGDIA, REXO1, SART1, EIF3B, CAD, FBRS, KPNB1, MYBBP1A, SCAF1, SMG5, DHX37,
PES1, PRPF8, GANAB, MYH9, ATXN7L3, INPPL1, CAPN15, ATXN2L, HMGA1, FBRSL1, MTA1, TKT, KIFC1, SRRT, IRAK1, NOP9, ZNF865, CHD4, FLNA, TTLL12, ZNF787, WDR1, CIC, MOGS, GNB2,
TAF15, SETD1A, PLCB3, ANKRD52, PHRF1, BCL9L, DDX54, KMT2B, BLTP2, KMT2D, TAOK2, CIZ1, SLC4A2, TLN1, PIEZO1, GTF3C1, SRCAP, AKT1, NCOR2, CPSF1, SYMPK, ABL1, MARK2, SH3BP5L, FUS,
SEC16A, CCAR2, TMEM259, SRRM2, CENPB, ZC3H7B, PSMD3, HNRNPUL2-BSCL2, FLII, SH3GL1, POLD1, LONP1, AP3D1, CNOT3, LASP1, RNF40, ALYREF, NDOR1, KHSRP, NOC2L, SENP3, SLC7A1, MYO9B, TCF20, TGFB1,
CPSF7, RAD23B, SERBP1, PPP1R9B, SBNO2, GLYR1, TRRAP, PTPN23, WIZ, NCLN, SBF1, BOP1, TACC3, FSCN1, MLLT1, SNRNP70, MAP2K2, NCAPD2, SKI, ACTN4, NMTRS-TGA3-1, IGHD1-1, IGHD1-14, IGHD1-20, IGHD1-26,
IGHD1-7, IGHD1OR15-1A, IGHD1OR15-1B, IGHD2-21, IGHD4-11, IGHD4-17, IGHD4-23, IGHD4-4, IGHD4OR15-4A, IGHD4OR15-4B, IGHD5-12, IGHD5-18, IGHD5-24, IGHD5-5, IGHD5OR15-5A, IGHD5OR15-5B, IGHD6-13, IGHD6-19, IGHD6-25, IGHD6-6, IGHD7-27, IGHVIII-22-2, TRBD1, TRDD1, TRDD2,
TRDD3, TRIM60P10Y, ELOCP4, KRTAP5-14P, RANGAP1, IGHD3OR15-3A, IGHD3OR15-3B, PABPC1, PGAP6, TSPY21P, ELOCP13, EIF5A, GRK6, YWHAEP2, CHAF1A, EIF3C, ZNF777, ZNF512B, XAB2, MTND3P3, NUP210, ARHGEF2, FAM120A, MYBL2, TSPY16P,
MGAT4B, SND1, DIAPH1, WDR5, HNRNPM, CSK, IGHD2OR15-2A, IGHD2OR15-2B, AKT1S1, POLRMT, STK11, VASP, SF3B2, FOXM1, ANP32A, YKT6, ELOCP9, SREBF2, SMARCD2, ZYX, ZDHHC5, UBA1, DOT1L, GNAI2, GRK2,
ELF4, ISY1-RAB43, CDY8P, GNB1, PABPC4, XPO6, USP19, APH1A, LSM14B, SRF, CTDNEP1, USP5, IPO4, NOP14, RNF44, OGFR, LDB1, RPS6KA4, MSN, MTND3P20, SNRNP200, REPIN1, SP1, RECQL4, HUWE1,
PXN, NEURL4, GSK3A, E2F1, HYOU1, BTBD2, PNPLA6, ANAPC2, DUS1L, TNRC18, SMARCA4, UBE2M, PKM, HNRNPU, PRRC2B, POLR1A, RAB5C, TFE3, EPHB4, MEPCE, GIGYF1, MED25, ZBTB7B, MINK1, ARFGAP1
